Organism: Homo sapiens
Source: miEAA, NPInter mature

microRNAs (38):
- hsa-miR-1208
- hsa-miR-3171
- hsa-miR-1324
- hsa-miR-34c-3p
- hsa-miR-543
- hsa-miR-154-3p
- hsa-miR-579-3p
- hsa-miR-30b-3p
- hsa-miR-485-3p
- hsa-miR-520d-3p
- hsa-miR-34b-3p
- hsa-miR-30a-3p
- hsa-miR-30c-1-3p
- hsa-miR-23a-3p
- hsa-miR-524-3p
- hsa-miR-30e-3p
- hsa-miR-2116-3p
- hsa-miR-23c
- hsa-miR-130a-3p
- hsa-miR-4262
- hsa-miR-181c-3p
- hsa-miR-181b-5p
- hsa-miR-103b
- hsa-miR-2278
- hsa-miR-181a-3p
- hsa-miR-664a-3p
- hsa-miR-493-3p
- hsa-miR-633
- hsa-miR-652-3p
- hsa-miR-181d-5p
- hsa-miR-30d-3p
- hsa-miR-7-2-3p
- hsa-miR-1283
- hsa-miR-7-1-3p
- hsa-miR-23b-3p
- hsa-miR-487a-3p
- hsa-miR-302a-3p
- hsa-miR-513a-3p

microRNA set: FUCA1
